# insulin resistance

Organism: Homo sapiens
Source: Harmonizome dataset GAD Gene-Disease Associations
Set type: disease
Association: gene-disease associations curated from genetic association studies
Measurement: genetic association by data aggregation from genome-wide association and other genetic association studies

Increased resistance towards insulin, that is, diminished effectiveness of insulin in reducing blood glucose levels. (Human Phenotype Ontology, HP_0000855)

Genes (117):
- HHLA2 (HHLA2 member of B7 family)
- LRRTM4 (leucine rich repeat transmembrane neuronal 4)
- MC4R (melanocortin 4 receptor)
- TAFA2 (TAFA chemokine like family member 2)
- RETN (resistin)
- SCAI (suppressor of cancer cell invasion)
- PTK2B (protein tyrosine kinase 2 beta)
- UGT2B17 (UDP glucuronosyltransferase family 2 member B17)
- ANK1 (ankyrin 1)
- LEP (leptin)
- ITPR1 (inositol 1,4,5-trisphosphate receptor type 1)
- HNF1A (HNF1 homeobox A)
- TNF (tumor necrosis factor)
- ZP4 (zona pellucida glycoprotein 4)
- PON1 (paraoxonase 1)
- FOXC2 (forkhead box C2)
- NOS3 (nitric oxide synthase 3)
- FTO (FTO alpha-ketoglutarate dependent dioxygenase)
- UGT2B15 (UDP glucuronosyltransferase family 2 member B15)
- GYS1 (glycogen synthase 1)
- DIO2 (iodothyronine deiodinase 2)
- FSAF1 (40S small subunit processome assembly factor 1)
- INSR (insulin receptor)
- STAT3 (signal transducer and activator of transcription 3)
- HFE (homeostatic iron regulator)
- ASB7 (ankyrin repeat and SOCS box containing 7)
- MINDY2 (MINDY lysine 48 deubiquitinase 2)
- NPY (neuropeptide Y)
- AR (androgen receptor)
- ABCA1 (ATP binding cassette subfamily A member 1)
- KCNJ11 (potassium inwardly rectifying channel subfamily J member 11)
- LEPR (leptin receptor)
- KCNA3 (potassium voltage-gated channel subfamily A member 3)
- NIBAN1 (niban apoptosis regulator 1)
- APOC3 (apolipoprotein C3)
- CCDC88A (coiled-coil and HOOK domain protein 88A)
- IGF1 (insulin like growth factor 1)
- PPARGC1A (PPARG coactivator 1 alpha)
- AOPEP (aminopeptidase O (putative))
- ADRB3 (adrenoceptor beta 3)
- UBE2N (ubiquitin conjugating enzyme E2 N)
- PPARA (peroxisome proliferator activated receptor alpha)
- SEZ6L (seizure related 6 homolog like)
- CACNA1D (calcium voltage-gated channel subunit alpha1 D)
- HELZ (helicase with zinc finger)
- FOXO3 (forkhead box O3)
- TRIB3 (tribbles pseudokinase 3)
- TH (tyrosine hydroxylase)
- IKZF2 (IKAROS family zinc finger 2)
- CSMD1 (CUB and Sushi multiple domains 1)
- GALNTL6 (polypeptide N-acetylgalactosaminyltransferase like 6)
- APOB (apolipoprotein B)
- GCKR (glucokinase regulator)
- CKS2 (CDC28 protein kinase regulatory subunit 2)
- ADIPOQ (adiponectin, C1Q and collagen domain containing)
- CAPN9 (calpain 9)
- EIPR1 (EARP complex and GARP complex interacting protein 1)
- SLC27A4 (solute carrier family 27 member 4)
- HMGA2 (high mobility group AT-hook 2)
- PITRM1 (pitrilysin metallopeptidase 1)
- IL6 (interleukin 6)
- ANK2 (ankyrin 2)
- NR3C1 (nuclear receptor subfamily 3 group C member 1)
- ZFAND3 (zinc finger AN1-type containing 3)
- PRKN (parkin RBR E3 ubiquitin protein ligase)
- CTNNA2 (catenin alpha 2)
- HOMER3 (homer scaffold protein 3)
- CCDC88C (coiled-coil and HOOK domain protein 88C)
- HYOU1 (hypoxia up-regulated 1)
- TRRAP (transformation/transcription domain associated protein)
- MTNR1B (melatonin receptor 1B)
- VWA8 (von Willebrand factor A domain containing 8)
- EPHB2 (EPH receptor B2)
- LIPC (lipase C, hepatic type)
- OGG1 (8-oxoguanine DNA glycosylase)
- NT5DC1 (5'-nucleotidase domain containing 1)
- PFKP (phosphofructokinase, platelet)
- ACBD6 (acyl-CoA binding domain containing 6)
- CAPZB (capping actin protein of muscle Z-line subunit beta)
- ASIC3 (acid sensing ion channel subunit 3)
- ADIPOR1 (adiponectin receptor 1)
- AGTR1 (angiotensin II receptor type 1)
- KLF11 (KLF transcription factor 11)
- GPA33 (glycoprotein A33)
- FYN (FYN proto-oncogene, Src family tyrosine kinase)
- ZNF286B (zinc finger protein 286B (pseudogene))
- GCK (glucokinase)
- ALK (ALK receptor tyrosine kinase)
- FABP2 (fatty acid binding protein 2)
- MBOAT1 (membrane bound glycerophospholipid O-acyltransferase 1)
- UNC5C (unc-5 netrin receptor C)
- NFKBIA (NFKB inhibitor alpha)
- CERS6 (ceramide synthase 6)
- ENPP1 (ectonucleotide pyrophosphatase/phosphodiesterase 1)
- TNRC6B (trinucleotide repeat containing adaptor 6B)
- JAK2 (Janus kinase 2)
- TFAP2B (transcription factor AP-2 beta)
- SRPK2 (SRSF protein kinase 2)
- BFSP2 (beaded filament structural protein 2)
- GHRL (ghrelin and obestatin prepropeptide)
- ADAM10 (ADAM metallopeptidase domain 10)
- AHSG (alpha 2-HS glycoprotein)
- ABCC8 (ATP binding cassette subfamily C member 8)
- PPARG (peroxisome proliferator activated receptor gamma)
- AGT (angiotensinogen)
- ACE (angiotensin I converting enzyme)
- BCAT1 (branched chain amino acid transaminase 1)
- INS (insulin)
- TCF7L2 (transcription factor 7 like 2)
- IRS1 (insulin receptor substrate 1)
- FBXL17 (F-box and leucine rich repeat protein 17)
- LPL (lipoprotein lipase)
- PPARD (peroxisome proliferator activated receptor delta)
- LRRC4C (leucine rich repeat containing 4C)
- F9 (coagulation factor IX)
- PCDH9 (protocadherin 9)
- FSTL4 (follistatin like 4)
